Organism: Candida albicans SC5314
Source: Gene Ontology annotations
Aspect: biological process
Evidence codes: IEA electronic annotation

Genes annotated directly (1):
- SKY1: acts upstream of or within, IEA

GO term: positive regulation of mRNA splicing, via spliceosome
Any process that activates or increases the rate or extent of mRNA splicing via a spliceosomal mechanism.
Identifier: GO:0048026
Synonyms: positive regulation of nuclear mRNA splicing, via spliceosome; up regulation of nuclear mRNA splicing, via spliceosome; up-regulation of nuclear mRNA splicing, via spliceosome; upregulation of nuclear mRNA splicing, via spliceosome
Parent terms: is a positive regulation of RNA splicing; is a regulation of mRNA splicing, via spliceosome; is a positive regulation of mRNA processing
Regulates: positively regulates mRNA splicing, via spliceosome
